Organism: Homo sapiens
Source: Probes & Drugs

Targets (33):
- FFP: biochemical pActivity 4.43
- CHRM4 (cholinergic receptor muscarinic 4): biochemical pActivity 6.47
- CNR1 (cannabinoid receptor 1): biochemical pActivity 5.16; cellular pActivity 5.46
- ADORA3 (adenosine A3 receptor): biochemical pActivity 4.75
- DRD2 (dopamine receptor D2): biochemical pActivity 4.72
- PDE4D (phosphodiesterase 4D): biochemical pActivity 4.55
- HTR2A (5-hydroxytryptamine receptor 2A): biochemical pActivity 5.92; cellular pActivity 5.18
- CHRM3 (cholinergic receptor muscarinic 3): biochemical pActivity 5.33
- NR1I2 (nuclear receptor subfamily 1 group I member 2): biochemical pActivity 5.71
- PTGS2 (prostaglandin-endoperoxide synthase 2): biochemical pActivity 4.64
- CHRM5 (cholinergic receptor muscarinic 5): biochemical pActivity 6.34
- ADRA2A (adrenoceptor alpha 2A): biochemical pActivity 5.57
- ADRA2B (adrenoceptor alpha 2B): biochemical pActivity 5.4
- ADRA2C (adrenoceptor alpha 2C): biochemical pActivity 4.77
- ADRB2 (adrenoceptor beta 2): biochemical pActivity 4.7
- CHRM1 (cholinergic receptor muscarinic 1): biochemical pActivity 5.37
- DRD3 (dopamine receptor D3): biochemical pActivity 5.52
- OPRD1 (opioid receptor delta 1): biochemical pActivity 4.52
- PTGS1 (prostaglandin-endoperoxide synthase 1): biochemical pActivity 5.89
- HRH1 (histamine receptor H1): biochemical pActivity 6.19
- OPRK1 (opioid receptor kappa 1): biochemical pActivity 5.32
- SLC6A2 (solute carrier family 6 member 2): inhibitor; biochemical pActivity 8.27
- HTR1A (5-hydroxytryptamine receptor 1A): biochemical pActivity 5.34
- GRIN1 (glutamate ionotropic receptor NMDA type subunit 1): biochemical pActivity 4.6
- DRD1 (dopamine receptor D1): biochemical pActivity 6.3
- SLC6A3 (solute carrier family 6 member 3): biochemical pActivity 4.68
- GHSR (growth hormone secretagogue receptor): biochemical pActivity 4.6
- KCNH2 (potassium voltage-gated channel subfamily H member 2): biochemical pActivity 5.48
- CACNA1C (calcium voltage-gated channel subunit alpha1 C): biochemical pActivity 5.62
- SLC6A4 (solute carrier family 6 member 4): inhibitor; biochemical pActivity 7.22
- HTR2C (5-hydroxytryptamine receptor 2C): biochemical pActivity 5.57
- ADRA1A (adrenoceptor alpha 1A): biochemical pActivity 7.0; cellular pActivity 5.36
- CHRM2 (cholinergic receptor muscarinic 2): biochemical pActivity 6.82

Compound: LOFEPRAMINE
